Leydig cells hypoplasia
Homo sapiens, Enrichr library Rare Diseases AutoRIF Gene Lists

Set type: genes associated with a disease
Resource: https://amp.pharm.mssm.edu/geneshot/

Genes (171):
CYP1A1, IRS2, PIP, FANCI, GAN, NCOA1, INHBA, SOS1, FSHR, TOX, WWTR1, CREB1, NRG1, RIOX2, SOX10, STRA8, DBP, TMF1, OAT, EGR1, POMC, SOD3, TES, ESR2, FSTL3,
NCOA2, ANXA1, GLI1, HSD17B2, TYRO3, CAD, GJA1, CRH, ELK1, DSP, CELF1, WNT5A, SMAD4, CCND1, EGR3, DICER1, FANCD2, INSL3, DHRS9, NR0B1, POU5F1, ATP1A4, IGF1, ERBB2, SIX2,
GPC3, CYP19A1, PDGFRA, SCARB1, FOXA3, FANCG, PLA2G1B, F3, FST, BAX, VIM, GRK2, SRY, SF1, PTPN11, FOXL2, EGF, CYP11A1, BMPR1A, SMAD1, WT1, ANG, KITLG, BMP2, SPAG5,
CSF1, AMHR2, AURKA, SALL1, FGG, DDX4, MLANA, RXFP2, PLA2G4A, CRHR2, GPRC6A, PTEN, RAD51, PTH, GNAS, SOX17, IRS4, SCP2, DBI, RXFP1, NR4A1, MBP, MKI67, NPS, TTN,
SRD5A2, CDKN1A, MERTK, LCT, AHR, MAP2K2, DHH, SHBG, ZFPM2, EGR4, PFAS, TRH, SOD2, TAFAZZIN, F2, MAP2K1, RHCG, UCN, CFTR, BMP4, DAZL, NOS2, NR5A1, ESR1, IFNAR1,
KIT, HSD17B3, ENDOV, INHA, VCAM1, DROSHA, GATA4, PRL, SALL4, CGA, CYP27B1, CASP3, ABCG2, SOX9, EGR2, HSD3B1, AKT1, TG, GCA, TRPV1, TBXA2R, AMH, AXL, STK11, PTGS2,
LHCGR, OSR1, BID, NQO1, TNF, STAR, NOS3, TSPO, CYP17A1, SHH, PTGDS, CRHR1, HSPA2, IRS1, GDNF, REN, WNT4, EFS, FANCL, FANCA, PCNA
